Organism: Sus scrofa
Source: TISSUES (Jensen lab), experiments channel; confidence from 1 to 5 (part 2 of 3)
Aspect: BrendaTissueOBO

Genes annotated directly: confidence 0, Array, continued:
COLEC10 WIPI2 NXPE3 TMEM140 WDR27 KIAA0513 GFRA4 SEZ6L PPP1R36 RILP ADAM21 RNF7 ACTL6A PAFAH1B3 LRWD1 TMEM213 ssc-miR-17-5p CIB2 JAK2 S100A10 MIR1285 OLIG1 POLG IL18R1 GLMP
CDK2 KLHL29 C20orf27 ZAN ACTG2 FAM3A LOC100156611 NDUFA1 LRRC8C CNPY3 MRPL14 YKT6 GPD1L RASGEF1B SMC6 PIGQ ZC2HC1A MAD2L2 PIK3C2G CNPY2 RNF135 CYB561D1 ZNF671 PAG1 DOCK4
SVEP1 KCTD10 PRKAB1 LRRC43 RFC4 PLPPR5 MRM1 TBX3 EBNA1BP2 CES1 CDPF1 DSCAML1 GEMIN2 LMTK1 CDK5R1 COX17 ABHD5 GRM1 NGDN SLC66A1 HTRA3 MKRN1 SNX33 DFFA PACS1
MRPS25 LIN52 AGBL5 NUDT1 P3H4 THTPA RXRG LOC100153719 SLC39A2 EXOC5 LRIT1 SLC6A15 CDNF GDPD2 CAPRIN1 DCAF10 CEP43 SLC75A1 LSM3 CASR MAP2K5 SARNP ABCB6 GTPBP10 MMP23
TLCD1 ASF1A C1QTNF7 SERPINA5 ZIC3 DHRS4 TMEM181 SAP30L LOC100628183 IER3IP1 BSPRY DNAJB3 CELF4 GTF3C1 HDGFL1 NECTIN2 FASTK FLOT2 KIRREL3 MYT1L ADPRH ARHGAP39 CORO1A CHRNB1 LOC100621771
CEBPA B3GALT1 NALF2 GARIN1A ZDHHC7 C12orf56 GALP CHRNA9 GPSM3 PHKB NCMAP RHOD FAM3B GRIA1 LOC100521877 ZBTB35 RNF123 PRND POLR3B BCAP29 C15H2orf69 ARHGEF10L IYD ADAMTS4 HMGN3
SCO2 NKX2-1 N4BP2 LOC100523624 SIM1 PITPNM3 CDCA7 LOC110258939 BMS1 RAB3C PCNX2 NKIRAS2 BLOC1S5 RPL26L1 RMP64 REM1 E2F3 TRAP1 NTPCR SLPI HSD3B1 LHX9 POLD2 KIF3C MRPL28
INPP5D HYPK A0A5G2R0P8_PIG USP38 DOK7 ATP13A4 GAA ELAC1 F12 MBOAT7 SH2D3C WNT16 WEE2 SGPP2 A2ML1 FAS SATB1 TRIM7 FRMPD2 C1orf53 KLHDC8A WFDC5 MRPS27 TOR1AIP2 C19orf12
ERMN EPHB4 CRPPA SOCS4 SCNM1 LIPT2 EDEM2 HHIPL1 TMEM117 THAP12 ABCF2 KASH5 GPAT3 SMG5 LIPM JADE3 UTP3 VDAC1 ALDH5A1 CHD7 CSPG5 SPATA18 FGG STEAP1 ANAPC5
ADAMTS15 MNX1 P4HTM SPMI IL17RC GPRASP2 ZSWIM8 LOC100157581 G2E3 SLC2A5 DMRTB1 CDK2AP1 PIGH HOXB4 WDR3 ZMAT3 LOC100153094 GRAP2 LOC100736710 A0A5G2RHI4_PIG FOXF2 SCUBE1 KRT32 HAX1 WNT1
LRSAM1 ADPRM PCYT1B TFPI TMEM126B NRCAM MIR99B PHETA1 DDX24 NRIP1 LOC100524737 ATXN7L1 ZBTB18 ANGPT4 KLHL1 NFRKB CINP DHX58 CHRDL2 ZCCHC4 RABEP2 TFE3 KLHL20 GPR143 HSF1
AGTPBP1 CCNB2 ROM1 HOXB8 SLC39A11 LOC396787 SKA3 LIN54 PSMA3 TNN ING2 CCL17 NLE1 ASB13 KIAA1614 LDLRAD1 SCARF2 MTREX SKIL LOC100517771 USPL1 ORC5 SHOX2 CYP4A24 SCN5A
SMTNL2 DIPK1A TEX10 ADAMTS8 LOC100739499 PHYHD1 SPSB4 SHARPIN NDUFB5 AMBRA1 SLU7 ADCY10 POFUT1 FAM78A ADCY6 KHNYN RBM38 FABP5 ssc-miR-92a MRPS5 ACAD11 CXorf38 TRIM25 MT1A KRT10
LOC100515784 AMBP CSPP1 LARS2 LIN37 FAM170B SFTA2 DCTN3 EMILIN1 OPRK1 C1QTNF3 ZNF629 K7GRN6_PIG MTMR4 JUNB SH3TC2 ZNF213 PTGES3 LOC100623999 PRICKLE2 PPP1R26 ZFYVE26 IMPA1 PREX2 SPRYD3
NDOR1 ESPN C8G K7GSB8_PIG PELO LOC100737912 SNX10 XRN2 DIAPH3 CCDC12 PARP3 CCM2 PRKCZ WAP FJX1 USP5 TVP23C MOGAT2 GUF1 NICOL1 EMID1 RNF222 BAHD1 XKR4 DAPK1
RIPK2 ELF3 TMEM176A OGFOD2 CAMKV TKTL2 EFNB3 CREBZF LOC100515643 FNTB CMTM7 KATNB1 TJAP1 GCC2 LOC100154405 RUNX2 A0A5G2RNA6_PIG HES6 IRAG2 PUS7 PTN CPOX LCP1 DNTTIP1 LOC100156107
ATR ESRP1 CREB3 WDR62 RIPK1 I3LND9_PIG DENND11 FZD10 PTH2R RAI2 FTSJ1 CAMK1G CORO2A PPARA PITX3 RRP9 VPS8 GALNT9 CORIN CFL2 PSMD14 BEX3 SRCIN1 MT-2B PDZD7
HTR3A TES PRKAG2 CCDC9 TMEM65 NOL10 FFAR4 BAMBI PIAS4 SPICE1 GPR12 HYAL1 SPRYD7 HEY1 TRIM41 UBE2QL1 ZC3H3 SLC16A9 GRIK5 CHPF IGSF9 MTF2 MIR2411 SLC35B3 IQCC
MYH7B CCL4 TMEM109 RNF157 MTCP1 G6PC3 RPL17-C18orf32 PPM1E BMP1 LMBRD1 APLF SLITRK5 PPME1 ATP5MG AURKA ZSWIM1 STK25 ANKS1B PSMD9 METAP1 LOC100523420 DDX54 GSE1 HOXB3 NT5M
CPN1 SPTA1 RPRML HSDL2 MRPL10 ADAMTS12 HPS1 BHLHA9 ARHGAP30 PGAP6 PILRA SCEL TMEM62 CTTNBP2 TELO2 AMELX PSMA5 LEMD2 CMAS EHF LOC110255217 IHH IDO1 HMGXB3 HOXB6
MED8 GAS2L3 SSX2IP LOC100156119 HGF LOC100513415 MMS22L ACOT8 SLITRK6 DSE RPGRIP1 EOGT TBC1D2 CFAP65 C5orf15 RAPGEFL1 PRPF31 EMC9 VAMP1 COLQ MCHR1 SYTL5 DNAAF8 ORAI2 MMP27
ITPKC FGD5 PTPN18 HAS2 CCN4 PARP12 GIGYF2 TMEM63C DOLPP1 ANO9 ZFYVE27 PCGF6 FBXO3 TMEM183A DTL STIL PMP2 DUSP4 SEC14L2 CIDEC EPB41L3 MRPL1 LOC100516454 ASPA DUOX2
SLC2A11 TMEM176B CLVS2 MIER1 INIP ADGRB2 LCK MLIP BRAT1 DNAJC7 BCAS4 MIR34A CCSAP BEST1 SH3BP5 OSR2 ADA PLAC8 LHX6 TFF2 CYP4V2 CCDC61 ABHD11 ZDHHC23 NKX6-1
VCF1 NDUFA10 TMEM244 SIK1 PLPP6 HEPH PCYOX1L SH2D7 HINT1 SPRED3 ALDH4A1 A0A287B4H3_PIG TAMALIN PLAU PTK2B CCDC92 PLXNB1 TMEM170B SMPD3 DRAM2 CDC123 APBB1 PRKAR1B PEAR1 LOC102158088
IL1B2 PPP1R3D NDUFS1 ATP6V1F ZNF613 ATG16L1 COL16A1 SERPIND1 PLCD1 TAF10 ARHGEF40 LEO1 PDIK1L SBSN GSDMD KLHDC7A ACVRL1 PRSS22 TMEM25 PRR19 RBM41 ssc-miR-155-3p NEURL1B WDR6 HELLS
MON1B ATF5 TGFB3 MEOX1 LOC102164650 TNFRSF18 CD8B ERO1B STK10 LOC100152873 DDX52 TBC1D31 ZNF583 ERI2 RHBDD3 MANBA MDC1 HOXD4 FGF12 CTNNA3 ENOSF1 LMTK2 TKT ABITRAM UNC50
MPZ DHX57 EIF2AK3 NDP RPUSD3 DCUN1D4 OR51E1 LOC100520757 PPP2R5D EME1 KLHL5 LCN15 SEPTIN9 PLCH2 GAPVD1 TMEM132B THNSL2 CRYL1 LOC100512549 SRRM4 LOC100523835 SOHLH1 GRB10 SPTLC1 DCLRE1A
COX18 FAM217B HMX2 RASSF10 IRS4 PCK2 FRG1 DENND2C ARID5A MSANTD2 LRIF1 BTBD19 ZNF146 AGTR2 UPP1 DDX20 IGSF8 BSDC1 P2RY10 ABHD17C TMEM115 FAM221B GCKR UBA5 INPP1
CD40 MGAT3 KCNG2 MIGA1 SCML4 CD14 ZNF467 SEMA4G SLC35A2 BTBD8 MYH14 OC90 RARA PDCD7 NRIP2 NDUFB6 CIAO1 PPP1R1A DARS2 MRPL20 GJA9 FUT9 METTL21A CMTM6 ABL1
NUP35 GTF2H3 SORBS3 TMEM42 UTF1 F1S501_PIG TCEAL4 SCAND1 C1orf131 F1S6W1_PIG LOC100512976 PML PAPOLG TMEM168 BTN1A1 TP53RK CLCN6 KCNG4 MRPS17 BCL2L14 FXR2 LOC100152712 RALA

Genes annotated directly: confidence 1, Array (4243):
A0A286ZS34_PIG, A0A287AX26_PIG, A0A287B5Q2_PIG, A0A287B6B5_PIG, A0A287B6P1_PIG, A0A5G2QBT0_PIG, A0A5G2QCF0_PIG, A0A5G2QDW9_PIG, A0A5G2QED1_PIG, A0A5G2QK97_PIG, A0A5G2QQM5_PIG, A0A5G2R0J5_PIG, A0A5G2R6Z1_PIG, A0A5G2RBJ3_PIG, AAGAB, AAK1, AAMP, AAR2, AARS1, AASDH, ABAT, ABCA1, ABCA4, ABCA5, ABCA9,
ABCB1, ABCB8, ABCB9, ABCC1, ABCC5, ABCE1, ABCF3, ABCG4, ABCG5, ABHD12, ABHD13, ABHD14A, ABHD3, ABHD4, ABHD6, ABI1, ABI2, ABR, ABRAXAS2, ABTB1, ACAA2, ACACA, ACADSB, ACADVL, ACAT2,
ACBD3, ACE2, ACER2, ACER3, ACIN1, ACKR1, ACKR3, ACLY, ACO1, ACOT13, ACOX2, ACP1, ACP2, ACP5, ACSL1, ACSL3, ACSL4, ACSS1, ACSS3, ACTN1, ACTR1B, ACTR3, ACTR3B, ACTR8, ACVR1,
ACVR1B, ACVR2A, ACVR2B, ADAM12, ADAM19, ADAM22, ADAM9, ADAMTS10, ADAMTS13, ADAMTS2, ADAMTS20, ADAMTS5, ADAMTS6, ADAMTS9, ADAMTSL1, ADAMTSL4, ADAR, ADCK5, ADCY1, ADCY2, ADCY5, ADCY9, ADCYAP1R1, ADD1, ADD2,
ADGB, ADGRA3, ADGRB3, ADGRD1, ADGRF5, ADGRG1, ADGRG6, ADGRL1, ADGRL2, ADGRL3, ADGRL4, ADH1C, ADH5, ADHFE1, ADO, ADORA1, ADORA2A, ADRA2A, ADSL, AEBP2, AFDN, AFF2, AFF4, AFG2A, AFTPH,
AGA, AGAP1, AGK, AGO1, AGO2, AGO4, AGPAT1, AGPAT2, AGPAT3, AGPAT4, AGPAT5, AGPS, AGT, AHCTF1, AHCY, AHCYL1, AHI1, AHNAK, AHNAK2, AHR, AIF1, AIFM2, AIG1, AK1, AK4,
AK5, AKAP11, AKAP12, AKAP9, AKIRIN1, AKR1B1, AKT3, AKTIP, ALAS1, ALAS2, ALCAM, ALDH18A1, ALDH1L2, ALDH2, ALDH3A2, ALDH6A1, ALDH9A1, ALDOC, ALG13, ALG3, ALG8, ALKBH5, ALKBH6, ALMS1, ALOX5,
ALOX5AP, ALPK1, ALPL, ALS2, ALX1, AMD1, AMFR, AMIGO1, AMOT, AMPD1, AMPH, AMT, AMZ2, ANAPC1, ANAPC13, ANAPC15, ANAPC16, ANAPC2, ANAPC4, ANGEL1, ANGPTL1, ANGPTL2, ANK1, ANK3, ANKFY1,
ANKH, ANKIB1, ANKLE2, ANKRD10, ANKRD12, ANKRD13A, ANKRD13C, ANKRD16, ANKRD27, ANKRD28, ANKRD34C, ANKRD40, ANKRD44, ANKRD46, ANKRD50, ANKRD52, ANO10, ANO6, ANP32A, ANTKMT, ANTXR2, ANXA1, ANXA4, ANXA5, ANXA6,
ANXA7, ANXA8, AOC1, AOPEP, AP1B1, AP1G1, AP1S2, AP2A1, AP2B1, AP2M1, AP3M2, AP3S2, AP4E1, AP5S1, AP5Z1, APBB2, APCDD1L, APEX1, APH1A, APLP1, APMAP, APOA1, APOA4, APOBEC1, APOE,
APPBP2, AQP3, AQP5, ARAF, AREL1, ARF5, ARF6, ARFGEF1, ARFGEF2, ARFGEF3, ARFIP1, ARG2, ARHGAP12, ARHGAP17, ARHGAP21, ARHGAP29, ARHGAP31, ARHGAP32, ARHGAP36, ARHGAP42, ARHGEF12, ARHGEF16, ARHGEF17, ARHGEF2, ARHGEF26,
ARHGEF3, ARHGEF6, ARID1A, ARID4B, ARID5B, ARIH2, ARL15, ARL2, ARL6, ARL8B, ARMC9, ARMCX2, ARMCX3, ARMH3, ARNT, ARNT2, ARPC1A, ARPC1B, ARPC4, ARPC5, ARPC5L, ARPIN, ARR3, ARRB1, ARSA,
ARSL, ASAH1, ASAP1, ASAP3, ASB1, ASB15, ASB5, ASB6, ASB7, ASCC1, ASCC2, ASCC3, ASH1L, ASH2L, ASPDH, ASPH, ASPNAT, ASXL2, ATAD1, ATAD2B, ATE1, ATF2, ATF7, ATG13, ATG2B,
ATG5, ATG7, ATG9A, ATL2, ATN1, ATOSA, ATP10D, ATP11C, ATP13A3, ATP1A4, ATP1B2, ATP1B3, ATP23, ATP2A3, ATP2B3, ATP2B4, ATP2C1, ATP5F1A, ATP5F1E, ATP5MC3, ATP5MF, ATP5PB, ATP5PO, ATP6AP2, ATP6V0A2,
ATP6V0D1, ATP6V1A, ATP6V1B2, ATP6V1C2, ATP6V1E1, ATP6V1G2, ATP6V1H, ATP7A, ATP8A1, ATP8B2, ATP9A, ATP9B, ATRAID, ATRN, ATRNL1, ATXN1L, ATXN3, ATXN7, AUH, AUP1, AUTS2, AVEN, AVPI1, AZI2, AZIN2,
B3GALNT2, B4GALNT1, B4GALNT2, B4GALT5, BABAM1, BABAM2, BACE1, BACH1, BACH2, BAG2, BAG3, BAG5, BAIAP2, BAIAP2L2, BANK1, BASP1, BAZ1B, BAZ2A, BBC3, BBLN, BBS4, BCAS1, BCAS3, BCAT1, BCAT2,
BCKDK, BCL11B, BCL2L1, BCL2L11, BCL6, BCL6B, BCL9, BCL9L, BCLAF3, BCR, BDH2, BDP1, BECN1, BEX1, BFAR, BFSP1, BICC1, BICDL1, BICRAL, BLNK, BLOC1S1, BLOC1S2, BLTP1, BLTP3A, BMP3,
BMP5, BMP6, BMP7, BMPR1A, BNC2, BNIP2, BOC, BOD1, BOD1L1, BPNT1, BPNT2, BRCA1, BRD10, BRD3, BRD4, BRI3BP, BRICD5, BRK1, BROX, BRPF1, BSCL2, BTAF1, BTBD1, BTBD3, BTBD7,
BTBD9, BTD, BTG1, BTRC, BUB3, BUD13, BYSL, C11orf52, C12orf4, C14H12orf43, C16orf72, C18orf25, C1orf198, C1orf21, C1orf210, C1orf74, C1QA, C1QC, C1QL4, C1QTNF1, C1QTNF2, C2, C20orf194, C2CD5, C3,
C4A, C5orf24, C6orf89, C7orf25, C8orf37, C8orf82, CA10, CA11, CA2, CA5B, CAB39, CAB39L, CABCOCO1, CABIN1, CABLES1, CACHD1, CACNA2D1, CACNA2D4, CACNB2, CACNG4, CACNG8, CADM3, CADPS, CALB1, CALCOCO1,
CALCOCO2, CALCRL, CALD1, CALU, CAMK1D, CAMK2D, CAMK2G, CAMKK2, CAND1, CAP2, CAPN15, CAPN3, CAPN5, CAPN7, CAPRIN2, CAPZA1, CAPZA2, CARD10, CARF, CARM1, CASC3, CASD1, CASK, CASTOR1, CASZ1,
CATSPER2, CAVIN2, CAVIN3, CBL, CBR4, CBX3, CBX5, CC2D2A, CCDC127, CCDC149, CCDC39, CCDC43, CCDC47, CCDC50, CCDC6, CCDC60, CCDC71, CCDC71L, CCDC80, CCDC82, CCDC88C, CCDC93, CCDC97, CCHCR1, CCL19,
CCL5, CCN5, CCNDBP1, CCNH, CCNL2, CCNT1, CCNY, CCPG1, CCRL2, CCT2, CCT3, CCT4, CCT5, CCT6A, CCT7, CCT8, CD109, CD1D, CD2, CD209, CD276, CD2AP, CD302, CD34, CD36,
CD37, CD3D, CD3G, CD4, CD53, CD58, CD59, CD63, CD68, CD79A, CD83, CD84, CD86, CD93, CD99L2, CDAN1, CDC25B, CDC26, CDC27, CDC42BPA, CDC42EP3, CDC42EP4, CDC5L, CDC7, CDH11,
CDH13, CDH18, CDH2, CDH22, CDH23, CDH6, CDH7, CDHR1, CDK10, CDK12, CDK13, CDK14, CDK16, CDK18, CDK19, CDK20, CDK5RAP2, CDK5RAP3, CDK6, CDK7, CDK9, CDKL5, CDKN1A, CDKN1B, CDKN2A,
CDKN2B, CDS1, CEBPD, CELF2, CELSR1, CENATAC, CENPI, CENPM, CENPW, CEP164, CEP192, CEP295, CEP350, CEP68, CEP85, CEP85L, CEP89, CEP95, CERS2, CERS5, CETN2, CFAP97, CFB, CFI, CGNL1,
CH25H, CHAD, CHCHD2, CHCHD3, CHD2, CHD4, CHD6, CHD8, CHEK1, CHGA, CHGB, CHI3L1, CHIC1, CHIC2, CHL1, CHMP2A, CHMP2B, CHMP3, CHMP4A, CHMP4B, CHMP5, CHN2, CHODL, CHPF2, CHPT1,
CHRNA3, CHST10, CHST11, CHST15, CHST2, CHST3, CHSY1, CHUK, CHURC1, CIAO2B, CIART, CIB1, CIC, CIITA, CILK1, CISH, CITED1, CIZ1, CKB, CKMT1A, CLASP2, CLC, CLCA4, CLCF1, CLCN3,
CLDN1, CLDN17, CLDN3, CLDN4, CLDN5, CLEC14A, CLEC16A, CLEC2D, CLEC3B, CLIC4, CLIC5, CLIP1, CLIP3, CLIP4, CLK1, CLK2, CLMN, CLMP, CLN6, CLNS1A, CLOCK, CLPB, CLPTM1, CLPX, CLSTN1,
CLTC, CLTRN, CLUH, CMBL, CMIP, CMKLR1, CMKLR2, CMPK1, CMYA5, CNDP2, CNIH1, CNNM2, CNNM3, CNOT1, CNOT11, CNOT2, CNOT3, CNOT4, CNOT6L, CNOT7, CNOT8, CNOT9, CNPPD1, CNRIP1, CNTF,
CNTFR, CNTLN, CNTN1, CNTN4, CNTN5, COA4, COBLL1, COG1, COG4, COG5, COG6, COG7, COG8, COL11A1, COL11A2, COL13A1, COL18A1, COL22A1, COL2A1, COL4A4, COL4A6, COL5A2, COL8A2, COL9A2, COMMD1,
COMMD4, COMT, COPB2, COPG2, COPS2, COPS3, COPS4, COPS7A, COPZ1, COQ10B, COQ2, COQ4, COQ6, COQ8A, COQ9, CORO1C, CORO2B, CORO6, COX10, COX15, COX4I1, COX5B, COX6B1, COX7A2L, COX7C,
CP, CPD, CPE, CPEB2, CPEB3, CPEB4, CPLANE1, CPLX1, CPNE1, CPNE3, CPPED1, CPSF3, CPSF6, CPT1B, CPXM1, CPXM2, CRABP2, CRACD, CRADD, CRAMP1, CRAT, CRB2, CRBN, CREB1, CREB3L2,
CREB5, CREBBP, CREBRF, CREG1, CREM, CRHR1, CRISPLD1, CRISPLD2, CRKL, CRLF3, CRNN, CRTAC1, CRTC3, CRX, CRYBA4, CRYBB1, CRYBB3, CRYGS, CSDC2, CSF1, CSF2RB, CSF3R, CSGALNACT2, CSMD1, CSNK1G1,
CSNK2A2, CSPG4, CSRNP3, CSRP2, CSTF1, CSTF2T, CSTF3, CTBP2, CTDNEP1, CTDSP2, CTDSPL, CTF1, CTIF, CTNNA2, CTNND2, CTNS, CTPS2, CTRB2, CTRC, CTSA, CTSO, CTSS, CTSV, CTSZ, CTTNBP2NL,
CUEDC2, CUL1, CUL3, CUL7, CUTA, CUX2, CWC25, CWF19L1, CWF19L2, CXADR, CXCL16, CYB561, CYB5A, CYB5R1, CYBB, CYC1, CYGB, CYLD, CYP27A1, CYP2A19, CYP2J34, CYP2U1, CYP3A22, CYP51A1, CYRIA,
CYRIB, CYSRT1, CYTH1, CYTH2, CYTH4, CZIB, DAAM1, DAAM2, DAB1, DAB2IP, DACH1, DACT2, DAG1, DAGLA, DBP, DBT, DCAF1, DCAF17, DCAF6, DCAF8, DCAKD, DCHS1, DCP1A, DCP1B, DCTD,
DCTN1, DCTN5, DCTPP1, DCUN1D3, DDAH1, DDHD1, DDHD2, DDIT4L, DDX1, DDX28, DDX3X, DDX50, DDX60, DECR1, DEDD, DEF8, DEK, DELE1, DENND10, DENND1A, DENND1B, DENND2D, DENND4A, DENND4C, DENND5A,
DENND6A, DEPDC5, DERL1, DES, DESI1, DESI2, DGCR2, DGCR8, DGKD, DGKE, DGKH, DGKQ, DGUOK, DHDDS, DHRS7, DHTKD1, DHX15, DHX16, DHX32, DHX35, DHX37, DIABLO, DIAPH2, DICER1, DIMT1,
DIO2, DIP2C, DIPK1B, DIS3L2, DISP1, DIXDC1, DKC1, DLAT, DLC1, DLG2, DLGAP2, DLGAP4, DLK2, DLL1, DLST, DMPK, DMTF1, DMXL2, DNAJA1, DNAJA2, DNAJA4, DNAJB11, DNAJB2, DNAJB5, DNAJB9,
DNAJC1, DNAJC10, DNAJC27, DNAJC3, DNAJC8, DNASE1L1, DNHD1, DNM1, DNM3, DNMBP, DNMT3B, DNTTIP2, DOC2A, DOCK1, DOCK5, DOCK7, DOCK8, DOCK9, DOK5, DOP1A, DPAGT1, DPCD, DPEP1, DPF2, DPF3,
DPM1, DPP10, DPP4, DPP6, DPP7, DPP8, DPP9, DPT, DPY19L3, DPYD, DR1, DRAXIN, DRD2, DRG1, DROSHA, DSG1, DSP, DSPP, DST, DTD1, DTWD1, DUSP10, DUSP11, DUSP12, DUSP18,
DXO, DYNC1I1, DYNC1LI2, DYNC2H1, DYRK1B, DZANK1, E2F4, EAPP, EBAG9, EBF3, ECE1, ECE2, ECH1, ECHDC1, ECHDC2, ECI2, ECPAS, ECRG4, EDC4, EDEM3, EDF1, EDNRA, EDNRB, EDRF1, EEF1AKMT3,
EEF1D, EEF2, EEFSEC, EFCAB14, EFHD1, EFNA1, EFR3A, EFS, EFTUD2, EGF, EGFL6, EGFL8, EGFR, EGLN1, EGLN3, EHBP1, EHD1, EHD4, EHHADH, EHMT2, EIF1AD, EIF1AY, EIF1B, EIF2B1, EIF2B5,
EIF3A, EIF3D, EIF3E, EIF3I, EIF3J, EIF4A1, EIF4A2, EIF4A3, EIF4E, EIF4E3, EIF4EBP1, EIF4G1, ELF1, ELF2, ELF4, ELL2, ELMO2, ELN, ELOA, ELOB, ELOVL2, ELOVL4, ELP2, ELP3, EMC1,
EMC10, EMC2, EMC3, EMCN, EMG1, EML4, EMP3, EMSY, EMX2, EN2, ENAH, ENDOD1, ENG, ENHO, ENO4, ENOPH1, ENPP4, ENSA, ENTPD1, ENTPD4, ENTPD6, ENTPD7, ENTREP1, ENTREP3, EP300,
EP400, EPB41, EPB41L1, EPC1, EPC2, EPDR1, EPG5, EPHA4, EPHA5, EPHA7, EPHB2, EPHB3, EPHX2, EPRS1, EPS8, ERAL1, ERBB4, ERC1, ERFE, ERG, ERGIC1, ERGIC2, ERGIC3, ERI3, ERLEC1,
ERLIN2, ERMAP, ERMP1, ERP29, ESRRG, ESYT1, ESYT2, ETFA, ETFB, ETFDH, ETS1, ETS2, EVI2B, EXD2, EXO5, EXOC6B, EXOC7, EXOSC10, EXOSC6, EXOSC8, EXOSC9, EXTL3, EYA2, EYA3, EZH1,
EZR, F10, F1RHI4_PIG, F1RIK6_PIG, F1RJS7_PIG, F1RNZ2_PIG, F1RW79_PIG, F1RXG7_PIG, F1RXJ8_PIG, F1S4M2_PIG, F1S7L1_PIG, F1S975_PIG, F1SCQ0_PIG, F1SDC8_PIG, F1SF13_PIG, F5, F8, F8A1, FADS6, FAF1, FAH, FAM102A, FAM114A1, FAM120A, FAM120C,
FAM135A, FAM13A, FAM13C, FAM149A, FAM168A, FAM169A, FAM171A1, FAM171B, FAM174B, FAM180A, FAM204A, FAM20B, FAM234B, FAM3C, FAM53B, FAM76A, FAM8A1, FANK1, FAP, FAR1, FAR2, FARP1, FARSB, FASTKD4, FAT3,
FAXC, FAXDC2, FBH1, FBLN2, FBLN5, FBLN7, FBP1, FBRSL1, FBXL19, FBXL3, FBXL4, FBXL5, FBXO11, FBXO28, FBXO30, FBXO33, FBXO40, FBXO42, FBXO6, FBXO8, FBXO9, FBXW11, FBXW4, FBXW5, FCER1G,
FCF1, FCGR2B, FCHO2, FCHSD2, FCN1, FCN2, FDFT1, FEN1, FEZ2, FGD1, FGD3, FGD4, FGD6, FGF13, FGF2, FGF23, FGFBP1, FGFR1, FGFR1OP2, FGL2, FH, FHDC1, FHL3, FHOD3, FIBIN,
FICD, FIGN, FIP1L1, FIS1, FITM2, FKBP14, FKBP15, FKBP5, FLNB, FLNC, FLRT2, FLRT3, FMNL2, FMR1, FNBP1, FNBP1L, FNDC1, FNDC3A, FOXE3, FOXJ3, FOXN2, FOXN4, FOXO1, FOXO4, FOXP2,
FOXP3, FOXP4, FOXQ1, FPGS, FRAS1, FRMD4A, FRMD4B, FRRS1, FRZB, FSCN1, FSCN2, FSTL5, FUCA1, FUCA2, FUNDC1, FUNDC2, FUOM, FURIN, FUS, FUT8, FXR1, FXYD3, FXYD5, FYRD1, FYTTD1,
FZD5, FZD7, GAB2, GABARAPL2, GABBR1, GABRG2, GABRR2, GAD2, GADD45B, GAK, GAL3ST1, GALK2, GALM, GALNS, GALNT1, GALNT11, GALNT2, GALNT7, GALR3, GALT, GAMT, GAN, GANC, GAP43, GARRE1,
GART, GAS6, GAS7, GASK1A, GATA3, GATC, GBA2, GBF1, GCLC, GCLM, GCN1, GDAP1L1, GDF10, GDF11, GDI2, GDPD5, GET1, GFAP, GFPT1, GFRA1, GFUS, GGA1, GGA2, GGCX, GGT7,
GHR, GHRHR, GHSR, GID8, GIGYF1, GINM1, GIT1, GIT2, GK, GLB1L, GLCCI1, GLCE, GLI1, GLIPR1, GLIPR2, GLIS2, GLIS3, GLMN, GLO1, GLRX5, GLS, GLT8D2, GLUD1, GLYCTK, GLYR1,
GM2A, GMDS, GMFB, GMPPA, GNA12, GNAI1, GNAI3, GNAT2, GNAZ, GNB2, GNB3, GNG10, GNG2, GNL2, GNL3L, GNPTAB, GNPTG, GNRHR2, GOLGA1, GOLGA3, GOLGA4, GOLM1, GOLM2, GOLPH3L, GORASP1,
GORASP2, GOSR2, GOT1, GP1BB, GPAA1, GPAM, GPANK1, GPAT4, GPATCH2L, GPBP1, GPBP1L1, GPC1, GPC3, GPC6, GPD1, GPER1, GPHN, GPR107, GPR137B, GPR155, GPR180, GPR37, GPR52, GPRASP3, GPRC5B,
GPRC5C, GPRIN1, GPS2, GPX2, GPX7, GPX8, GRAMD1A, GRAMD1B, GRAMD1C, GRAMD2A, GRAMD4, GRB2, GRIA3, GRID2, GRIFIN, GRIN2C, GRIPAP1, GRK3, GRK7, GRP, GRSF1, GSG1L, GSK3A, GSPT1, GSR,
GSTM3, GTF2A1, GTF2E2, GTF2I, GTF2IRD1, GTPBP1, GTPBP2, GUCA2B, GUCD1, GUCY1A1, GUCY1B1, GUCY2D, GULP1, GYG1, GYPC, GZMB, H1-3, H2AC12, H2AC20, H2AC21, H2AZ1, HABP4, HACE1, HADH, HADHA,
HADHB, HAMP, HAND2, HAS1, HAUS6, HBS1L, HCCS, HCFC1R1, HCFC2, HCN3, HDAC1, HDAC4, HDAC5, HDAC6, HDAC7, HDAC9, HDDC3, HDGF, HDGFL3, HDHD2, HEATR5A, HEATR5B, HEBP1, HEBP2, HECTD1,
HELZ, HEPACAM2, HERC1, HERC2, HERC4, HES7, HEXA, HEXD, HGSNAT, HHAT, HHATL, HHEX, HHIP, HIBADH, HIC2, HIF1AN, HIGD2A, HIP1R, HIPK4, HIRA, HIVEP2, HK1, HLCS, HM13, HMG20A,
HMGB1, HMGCLL1, HMGCS1, HMGXB4, HNF4A, HNRNPA2B1, HNRNPC, HNRNPD, HNRNPDL, HNRNPH3, HOOK3, HOPX, HP1BP3, HPGD, HPS3, HPSE, HR, HRH4, HS1BP3, HS2ST1, HS6ST1, HS6ST2, HSD11B1, HSD17B10, HSD17B12,
HSD17B4, HSF4, HSPA12A, HSPA13, HSPB8, HSPD1, HSPE1, HSPG2, HSPH1, HUS1, HVCN1, HYCC1, HYCC2, HYI, I3L7K4_PIG, I3L9Z6_PIG, I3LAX9_PIG, I3LKY7_PIG, I3LLG5_PIG, IARS1, IARS2, IBTK, ICE1, ICMT, IDE,
IDH3A, IDH3B, IDH3G, IFI30, IFIT5, IFNA1, IFNGR1, IFRD1, IFT122, IFT172, IFT22, IFT43, IFT46, IFT52, IGF2BP2, IGF2R, IGFBP2, IGFBP4, IGFBP6, IGSF10, IGSF3, IKBIP, IKZF2, IKZF3, IKZF4,
IKZF5, IL13RA1, IL17B, IL17D, IL17F, IL17RA, IL17RD, IL1R1, ILDR1, ILK, ILRUN, IMMT, INA, ING4, INHA, INO80, INPP4A, INPP4B, INPP5A, INPP5B, INPP5F, INPP5J, INPPL1, INSIG1, INTS12,
INTS14, INTS3, INTS6, INTS9, INVS, IP6K1, IPO11, IPO13, IPO5, IPO9, IQCE, IQGAP1, IQSEC1, IRAK1, IRAK2, IRAK3, IRAK4, IREB2, IRF2, IRF3, IRF9, IRS1, ISG15, ISLR, IST1,
ITGA1, ITGA10, ITGA2, ITGA2B, ITGA3, ITGA6, ITGA9, ITGAV, ITGB1, ITGB1BP1, ITGB2, ITGB5, ITGBL1, ITIH5, ITM2A, ITPA, ITPK1, ITPR2, ITPRIP, ITSN1, ITSN2, IVD, IVNS1ABP, JADE2, JAG1,
JAM2, JAM3, JARID2, JAZF1, JCAD, JCHAIN, JMJD8, JPH1, JPT1, JPT2, JUP, K7GKB8_PIG, K7GNK3_PIG, KALRN, KANK1, KANSL1, KANSL3, KAT14, KAT6A, KAT6B, KAT7, KATNAL1, KCMF1, KCNB1, KCNC2,
KCNC3, KCND2, KCNE1, KCNE5, KCNG1, KCNIP2, KCNJ2, KCNJ3, KCNJ8, KCNK1, KCNMA1, KCNMB1, KCNN3, KCNN4, KCNQ4, KCNQ5, KCP, KCTD1, KCTD12, KCTD2, KCTD20, KCTD3, KCTD5, KCTD9, KDELR1,
KDELR3, KDM1A, KDM2A, KDM4A, KDM4C, KDM5A, KDM5B, KDM5C, KDM6A, KDM7A, KERA, KHDC4, KHDRBS3, KIAA0930, KIAA1549, KIAA1671, KIF13B, KIF16B, KIF1B, KIF21A, KIF21B, KIF2A, KIF5B, KIF7, KIFAP3,
KITLG, KIZ, KLF13, KLF3, KLF4, KLF6, KLF7, KLF8, KLF9, KLHDC10, KLHDC3, KLHDC7B, KLHL14, KLHL18, KLHL22, KLHL28, KLHL31, KLHL42, KLHL9, KMO, KMT2C, KPNA3, KPNB1, KRAS, KREMEN1,
KRT12, KRT15, KRT73, KRT8, KSR1, KYAT3, LACC1, LAMA4, LAMB1, LAMB2, LAMC3, LAMTOR1, LAMTOR3, LAMTOR4, LANCL2, LARP4, LARP4B, LAS1L, LATS1, LCAT, LDAH, LDB1, LDB2, LDLRAP1, LEPROT,
LGALS1, LGALS3, LGALS7, LGI1, LGI3, LHB-2, LHFPL4, LHPP, LIAS, LIFR, LIG3, LIMCH1, LIMD1, LIMK2, LIMS1, LIN7C, LINGO1, LIPA, LIPE, LMAN1, LMBR1, LMBRD2, LMF2, LMO3, LMO4-2,
LMO7, LMX1B, LOC100152710, LOC100152940, LOC100153205, LOC100153340, LOC100153366, LOC100153468, LOC100153598, LOC100154042, LOC100154128, LOC100154179, LOC100154182, LOC100154757, LOC100154979, LOC100155572, LOC100156664, LOC100156766, LOC100157018, LOC100157955, LOC100510975, LOC100511937, LOC100512195, LOC100512210, LOC100513346,
LOC100513517, LOC100513671, LOC100513868, LOC100513889, LOC100514860, LOC100515348, LOC100515534, LOC100515837, LOC100516511, LOC100517649, LOC100518170, LOC100518330, LOC100519473, LOC100520042, LOC100521140, LOC100521562, LOC100521688, LOC100522225, LOC100522569, LOC100522887, LOC100523079, LOC100523244, LOC100524144, LOC100524388, LOC100524431,
LOC100524855, LOC100524999, LOC100525318, LOC100525350, LOC100620521, LOC100621521, LOC100622590, LOC100623255, LOC100624131, LOC100624152, LOC100624329, LOC100626318, LOC100627167, LOC100736566, LOC100737265, LOC100738056, LOC102158693, LOC102159861, LOC102161654, LOC102162486, LOC102164547, LOC102165849, LOC102166678, LOC102167001, LOC106504189,
LOC110255326, LOC110257159, LOC110257935, LOC110258131, LOC110258323, LOC110258581, LOC110258620, LOC110258642, LOC110258722, LOC110259080, LOC110259162, LONP2, LONRF3, LOX, LOXL1, LPAR1, LPAR4, LPGAT1, LPIN1, LPIN3, LPP, LRAT, LRATD2, LRBA, LRCH1,
LRCH2, LRCH3, LRCH4, LRIG1, LRIG2, LRIG3, LRP10, LRP11, LRP2, LRPAP1, LRPPRC, LRR1, LRRC1, LRRC20, LRRC27, LRRC39, LRRC3C, LRRC40, LRRC41, LRRC45, LRRC47, LRRC57, LRRC58, LRRC8A, LRRC8B,
LRRFIP1, LRRIQ4, LRRK1, LRRN4, LRRTM3, LRRTM4, LRTM2, LSAMP, LSG1, LSM1, LSM2, LSM6, LSMEM2, LTA, LTA4H, LTBP2, LUC7L3, LUZP1, LXN, LYPLA1, LYVE1, LYZL6, LZTFL1, LZTS1, LZTS2,
M6PR, MAD2L1BP, MADCAM1, MADD, MAFF, MAGI2, MAGI3, MAGT1, MAK, MAK16, MAL, MALT1, MAML2, MAML3, MAMLD1, MAN1A1, MAN1A2, MAN2A2, MANBAL, MANEA, MAP1LC3A, MAP1LC3B, MAP2, MAP2K4, MAP3K1,
MAP3K12, MAP3K2, MAP3K20, MAP3K3, MAP3K7, MAP3K9, MAP4K3, MAP4K4, MAPDA, MAPK10, MAPK14, MAPK4, MAPK6, MAPK8, MAPKAPK2, MAPKAPK3, MAPKAPK5, MAPKBP1, MARCHF5, MARCHF6, MARCKS, MARF1, MARK4, MATN2, MATN4,
MAU2, MAVS, MAZ, MBD2, MBD5, MBIP, MBNL3, MBOAT2, MBP, MBTD1, MBTPS1, MBTPS2, MCAT, MCCC2, MCFD2, MCL1, MCM2, MCM3AP, MCMBP, MDM2, MDM4, MEA1, MECOM, MECP2, MED1,
MED12, MED12L, MED14, MED15, MED17, MED23, MED27, MED6, MED9, MEGF11, MEGF6, MEGF9, MEOX2, MERTK, MESD, MESP2, MET, METAP2, METTL16, METTL25, METTL3, METTL9, MEX3A, MEX3C, MFAP2,
MFAP5, MFGE8, MFN2, MFNG, MFRP, MFSD11, MFSD6, MFSD8, MGAT4A, MGAT5, MGLL, MGMT, MGRN1, MGST3, MIA3, MICAL2, MICAL3, MICU1, MIEF1, MIEN1, MIER3, MIF, MIF4GD, MIMS2, MINDY1,
MINK1, MINPP1, MIOS, MIR105-1, MIR107, MIR1224, MIR124A-2, MIR130B, MIR133B, MIR1343, MIR149, MIR181A-1, MIR181B-2, MIR182, MIR185, MIR192, MIR195, MIR204, MIR210, MIR212, MIR214, MIR23A, MIR23B, MIR27A, MIR30D,
MIR320, MIR324, MIR326, MIR338, MIR342, MIR370, MIR383, MIR503, MIR505, MIR7-2, MIR874, MIR935, MITF, MKKS, MKNK1, MLF2, MLH1, MLLT10, MLLT11, MLLT3, MLXIP, MME, MMP14, MMP15, MMP16,
MMS19, MMUT, MNAT1, MNDA, MOB1B, MON2, MORC2, MORN4, MOSPD1, MOSPD2, MOSPD3, MPC2, MPDU1, MPDZ, MPHOSPH9, MPPE1, MPPED2, MPZL3, MRAS, MRC1, MRC2, MROH1, MRPL13, MRPL18, MRPL3

Term: retina
The sensory membrane that lines the eye, is composed of several layers including one containing the rods and cones, and functions as the immediate instrument of vision by receiving the image formed by the lens and converting it into chemical and nervous signals which reach the brain by way of the optic nerve.
Identifier: BTO:0001175
Parent terms: part of eye
